EPHB2 (EPH receptor B2)
Homo sapiens, KEA3, STRING library

Content: functional partners from STRING

Associated proteins (1825):
SH3GL2, UBE2C, ARHGEF16, GFAP, KDR, FOXC1, ARVCF, MYF6, LRRC7, PLCL1, USH1C, CDKN2B, ATF6B, RGS20, TPBG, RIT1, MAPRE3, PTPN2, ROCK2, HGS, RND2, ADRB2, FZD8, DOK4, DKK1,
IGLL5, DUSP3, HMMR, WNT5A, UBE2D4, H4C12, DPY30, NUMBL, EPCAM, GALNT12, OS9, LRRC4B, ZFHX3, RAB25, STK40, NEK2, PCSK5, PPP1CB, PPP5C, ARF6, EIF4G2, PDZD4, L1CAM, EFNA5, CHKA,
MANEA, ETNK1, NTNG1, MAGI3, GFI1, SH3PXD2B, HSPBP1, DSCAM, ZYX, KIF17, UBE2T, PPARG, LGR4, SLC30A8, RESP18, PAG1, GDF1, PPP3CC, GLI1, ATP2B2, GCN1, NOTCH2NLA, ZNF69, SHANK2, FGR,
SEMA7A, RPS6KA2, CDC34, GIPC1, BMP6, CDH6, EIF4ENIF1, GRIA2, EDN3, CTNNA3, KIRREL2, GRID2IP, ASPM, MYSM1, CSNK1A1, HNF4G, ASTE1, BRCA1, ZSCAN22, AR, RAB11A, MLH1, PARD3, MAGI2, CCNB2,
CLSTN3, SPRED3, NGEF, CPNE3, A1BG-AS1, MAP7D1, SLF1, NLGN1, CDKN1B, RND3, NCKAP1L, MAD2L1, CDK8, JAG2, TYMS, PLCB2, ARF5, ARHGEF4, UBE3B, LNX1, KIF23, ATP2B1, HHEX, MCF2, XPR1,
CD34, CD24, RNF112, RORA, CRB2, NODAL, BMI1, YWHAQ, DVL1, ANKS1B, SEMA3F, SLC45A3, PTPRK, MMP9, GLCE, CDK3, PRKCA, POLI, BRD9, TAF7L, VAV1, LRFN2, NOTCH3, HSPG2, PLCD1,
BIN3, RPS6KB1, MYOD1, SOX9, GREM1, TNFRSF11B, FRZB, KIF5C, GPC5, LRRC19, NCAPG, PHLPP2, AIF1, CTTN, ZNF8, MAP4K4, SHH, GPC3, OPRD1, WDR43, NF1, ZNF84, KALRN, BIN1, PTPN5,
SLIT2, CDCA7, TLR7, ZNF768, CDC6, CETN3, NRXN1, TNFSF11, ZIC1, GRIP1, HSP90B1, RAP1A, PREX1, UNC13B, TGFB2, NIM1K, MAPK1, NR4A3, MTOR, GIP, HSPA5, SMAD3, CD40, LMO2, FABP3,
RUVBL2, INS, EFNA4, PTPRJ, KLK8, PDZD7, WNT7B, KAT5, DERL2, NDEL1, MAP2K7, LTBR, TTK, SOD3, YWHAZ, GPC4, A2M, PLCB1, GOPC, EVX1, CARD9, ARL17A, REM2, SHC2, TNR,
UGP2, ZNF148, RASD1, PARD3B, UBE2Z, TSSK2, SEMA6B, GYS2, RABGEF1, SLC45A2, ASH1L, RPS6KA1, TNFRSF10B, SIX6, FRK, MAD1L1, NLGN4X, PAX3, EFCAB13, DIRAS2, SCN1A, ELK4, ATXN2, SULT2B1, FGF12,
NTRK3, FKBP1C, FGF14, DIP2C, KIF16B, WASL, FKBP5, RASL12, DVL2, ZNF790, PLCD3, H4C4, FLT3, IFNG, BMP10, DLG1, UNC5C, PTPN6, H4C5, ANGPT2, CASKIN1, PTPN4, CYFIP1, FABP7, LRRTM1,
PTPRZ1, NTN1, DIP2B, ASCL2, ATP2B3, OR10H5, FKBP7, KPNA2, TLR8, ACTB, MSH6, PDLIM1, RRAD, FKBP1A, CHN1, AQP9, CLDN4, PTPN18, PLXNA1, LOX, BPTF, ETS1, PKP4, GRM7, TFRC,
CDH1, FZD9, ROBO2, PARP2, UBE2J1, FMN2, EPHA4, ARF1, DLX2, PAK4, SLC35B1, NRXN2, CNTN2, GEM, UBE2D3, SOS1, CLDN1, WIPF1, SLC11A1, UAP1, PCBD1, RRAS, BFSP2, DAB2, TSSK4,
RERG, AQP3, EFNA2, FAM91A1, SRF, PTPRU, PPP3CB, EDNRB, PAK3, BCL9L, TCF7L2, GDF11, CASP9, RIN1, GREM2, PTPRO, RHBDL2, FGF1, CTRL, RGS3, PBRM1, PPP2R5B, CYP3A4, SEMA4D, GJA1,
ANKHD1, ARL8A, JAZF1, RBL1, GSK3B, C8B, CDH5, ESR1, TP53, RPL10L, CDK5R1, RELB, LDB1, FARSB, PJA1, NUP153, PRKCE, SMOC2, KLK1, H4C13, ANKEF1, IL10, MAPK4, IGHV3-11, FMNL1,
WNT6, GFI1B, NRP1, GAK, KIF1B, MED12, PLK1, KIF14, RAB11B, PPM1N, MMP2, SRPK3, MOSPD3, PAX2, TOP1, HSP90AB1, SH2D1B, PTPN22, NTRK2, GLP1R, RABL2A, CHRNA4, RASA1, UBE2N, TNS3,
GPHN, ATCAY, APC, DOCK9, RHOF, PTPN1, IGSF9B, RHBDL3, EXT2, KLK9, CFL1, AMACR, PLCB4, MME, DIRAS3, VDR, TLR2, AQP1, ESCO2, VAX2, AP2M1, FGFR3, RGS11, PTPRT, APP,
GRIK3, NLGN2, CXCL12, FOS, MARCHF7, UBE2B, AURKA, CASP6, NHERF4, MAP3K5, FOXF1, MIP, DLG4, RNF43, DCLK1, ZNF232, CLTB, FZD1, ANKRD17, CDH3, CNTRL, LRIT1, SEMA5A, NEB, DCN,
ARL11, VPREB1, NCS1, DNAJC27, KIF18B, PDLIM4, TNKS2, SETBP1, DOK5, EHBP1, EFNA1, PCSK9, CFL2, RHOJ, ANKRD53, PDPK1, NTF4, FRAT2, UBR5, IER3, ITGAV, PPEF1, CCNB3, FN1, CCNB1,
LRIG1, AQP2, PLEK, BMP5, RAP2C, LEFTY1, ATP2B4, CD200, RGS14, ANKAR, LRRC15, RTN4, ITPKC, SYT13, CYP19A1, FGF5, CDK19, INHBC, ATRX, DLG5, RAC2, ANK3, GATA3, RELN, PCSK7,
FOXD3, CDK12, MOSPD1, STAT3, TRIB3, PLAUR, PTPRE, GDF2, SH2D3C, BMP3, FGA, PRKN, VEGFA, PTPN21, NCAPD2, STK35, MXI1, ALG1L1P, SEMA6C, TRAP1, INCENP, MAPRE2, AGFG1, SFRP1, ALDH1A1,
PPFIA1, ITIH4, RASL10B, HIF1A, LIN7A, HES6, H2AZ2, ZNF776, LEFTY2, TRAPPC4, SPTLC1, FGFR1, RGS8, CCR2, MAP3K15, ALG11, ITGB2, PIDD1, KIF18A, RGS13, EFNB1, SOX4, TSSK3, GRIP2, DKK3,
KCNIP3, HTRA2, INS-IGF2, CBLC, SST, MSH3, CAMK2A, SEMA4F, SEMA3G, GLI3, ELF3, WIPF3, CTSD, TNRC6C, CTNND2, H4C9, TRIM23, EPHB4, ENAH, CSNK1G1, KDM6A, TPTE, SEMA4G, NRP2, VPS35,
USP54, ZFP2, PPP2CB, NDC80, ATP13A4, KIDINS220, SYNJ1, HAP1, H2AZ1, FKBP15, TAB2, LDLR, FOXO1, KIF26B, EP300, SORT1, SH2D1A, DCC, GPC2, PTPRN2, TMPRSS2, MCM2, PIK3CG, BMP8A, MAPT,
SYN1, ZNRF3, CDH17, SLC17A7, GRIN2A, RAB4A, DNM1, LRRTM4, TSC2, SHC3, CCNA2, GPC1, AXL, NECAP2, DUSP1, LYN, RAB2B, ARL5C, FGF2, RASD2, FHDC1, CROCC, LRRTM2, RALB, NCK1,
ARL15, ZNF461, LRRC4C, GRIN1, BIRC8, RAP2A, RALGAPB, CCN2, LONRF2, PAPLN, SEMA3D, EFNB3, CUL1, LMX1A, DERL1, PIK3C2B, PTPRC, DSCAML1, ERF, GRAPL, PALS2, BCAR1, UBE2O, FZD6, SOX10,
BMP4, RHOBTB1, UBE2A, PHLPP1, PASK, UAP1L1, GATA2, PPP1CA, CCNA1, FZD5, AFAP1, MAPK14, BRF1, SMPD2, TAF3, CDKN3, SMARCD3, DCX, GDF3, MEF2D, SEMA4A, ATP13A2, CTNNA1, WHRN, CRB3,
BRD4, HCK, GIT1, LPP, SLITRK6, RAD21L1, TNK2, RND1, ETNK2, RGS10, ALCAM, SPRED2, RTN4R, CHKB, RHOG, TEN1-CDK3, ISL1, PRKCD, RPS6KA3, AP2B1, MYC, MTA1, PLCE1, PDZK1, KLK7,
ARL16, MACF1, DUSP13B, CDH13, ALK, INHA, WNT3, LRRN1, ACTR2, IL6, EPHA1, SPON1, PLCG2, PDGFB, ZFTA, PPIF, PARP1, SMARCD2, LRFN5, ABL1, TDG, EVL, CERS1, EIF4G3, ILKAP,
UBB, ALAS2, RAB7A, SDC3, SFN, HELZ2, RBM15, RET, FGFR4, DHX8, CACNA1A, ECT2, UNC5B, KDM6B, MED12L, PCSK1, CAMK2D, NFATC1, UBE2D1, ACBD7, SEMA4C, KRT20, FKBP14, ASB7, RAD51B,
STYXL2, MUC1, RIC3, SLC11A2, TPST2, RRM1, VEGFC, KIF5A, SEMA4B, GPN2, FKBP9, PDZRN3, AIFM1, ESPNL, RRM2B, ITGB5, PITRM1, SDC4, RGS2, RHOBTB3, TENM3, NTF3, SGK3, FGFR2, PTS,
EGFR, PPP2R5C, PALS1, ZNF853, BAZ2B, SEMA5B, PLXNB3, CAMK2B, PERP, ZFYVE19, UBN2, INPPL1, MYOZ2, UBE2E3, NES, PIK3R1, MPDZ, TCF4, IL1B, ETS2, SIL1, DERL3, COPB1, PAIP1, TNFRSF21,
DAAM1, PCDH11X, APBA2, NCOR1, RGS4, TNFRSF10A, EZR, IGF2BP1, ATOH1, HMGB1, ROCK1, BIRC6, EPHA8, GIPR, MAPKAPK5, DOCK4, PAK1, WNT16, GDF6, PI3, AMOT, PC, DAAM2, VAV3, MMP14,
LGALS4, H4C15, PLCB3, FGD1, DUSP4, TJP1, XRCC3, ICA1L, CSNK2A2, CHRDL1, KIF1A, PLXND1, H4C3, AP2A2, PLEC, PTPRD, ARHGEF7, PKLR, FKBP4, LRFN4, UBE3A, TCF7, ALG2, KITLG, H4C2,
ALX3, AQP5, WNT7A, CNKSR1, LINGO1, PROM1, WNT10B, GTPBP4, NFASC, ZFYVE1, PLXNA3, RSPO1, TIE1, NEUROG2, MST1R, RAI14, BCR, GRAP, ADAM10, GRIPAP1, MAPK7, SH3PXD2A, RAC3, REM1, CPN2,
NFYB, RASL11B, RAPGEF1, ANXA2, SMC4, DLG3, NLRP3, SMAD4, ARHGAP5, NCKAP1, ARHGAP35, PATJ, GAS7, GRIK4, ARL3, STAM, NPL, FGF13, WNT2B, ALG1L2, ERBB3, RASL11A, SDCBP, MAP2K1, KIF26A,
NTRK1, CEP350, PTP4A2, PTPRB, FAT1, CD44, KLK11, ATP13A5, MMAB, ARL13B, EPHB3, ITGA7, CTNND1, TAB1, CYP11A1, ANTXR1, WFDC1, TNF, MET, BMP8B, PTPN13, ANK1, GRB2, PLXNB1, FZD10,
SAMD9L, PPP2R5A, PTPRG, TAF7, ECE1, ZNF521, YY1, HCRT, NME8, ARL10, RAPH1, GATA1, SASH1, EGF, PITX2, PROX1, CTU1, SASH3, NRCAM, STAM2, CD82, DISC1, PLCL2, CNTN4, NCAM1,
YBX1, MYOZ3, WAS, TRNAU1AP, CASKIN2, CAMK2G, RHEBL1, DHH, MTA2, ITGB1, TSSK1B, SRD5A2, PYCARD, WNT9B, GDF15, PPM1B, EDNRA, CBLB, PTCH1, RAP1B, PAX6, ATOH7, ROBO1, ARHGEF6, RHOC,
ARHGEF15, ARL1, GATA4, WDR64, RTCA, KPNA7, VASP, ARRB2, CEBPZ, ABI2, MRPL16, TRIP13, STAT5B, FRS3, IGF1, UBC, SRSF1, DOK2, DBN1, AQP7, CHN2, OGT, ZNF454, GUK1, SEMA3B,
JUN, FZD3, FZD4, PSEN2, MSMB, CASP3, STUB1, RAD51, BCL2, CLSTN1, SNCA, ERBB2, INHBB, DAB1, PP2D1, LILRB2, SPATA13, MANEAL, PLCH2, BUB1B-PAK6, RASGRF2, APC2, CDX2, ARL4D, RRM2,
PDZD2, SLC12A2, PTPRH, ZFAND2A, SYNJ2BP, SEMA6A, LYVE1, UBE2G1, BTRC, RBM15B, PARD6G, NEFL, MAP2K2, WNT3A, PTPN11, PTPN12, HGF, CD4, PIK3CA, NEUROD1, RGS6, PIM2, ZBTB49, FKBP1B, MYO5A,
PTGDS, RHBDL1, PTPRF, BRD7, UNC5A, MIB1, ZBTB8A, FCHO2, CCL2, SLITRK5, NKD1, ANKDD1A, ZNF236, NGB, EPHA2, LGR5, ERAS, SOS2, WNK4, MAPK11, H4C16, SERPINB5, ITGB3, WASF1, CDK6,
ERLEC1, CXCR4, LEF1, LRFN3, PRRT3, PHC2, UBE2S, FCHO1, VLDLR, INPP5J, SMAD2, MAPK6, IGHV3-15, CRK, RPS27A, EPHB6, HMGCR, NGF, FABP2, ZNF865, FKBP2, FBXO5, TYRP1, MAP2K4, IGHV3-43D,
WNT5B, MT-ATP6, CDCA8, FMN1, MAG, RTN4RL1, FNDC3A, DNAJC6, PTPRQ, LRBA, ERBB4, AKT1, CTF1, XIAP, ANKRD61, LARP4B, CASK, GLIS1, VRK3, SKP1, NAPB, HUWE1, RGS9, ITSN1, CCND1,
PAK5, AP2S1, FKBP8, SDK2, GCG, PPTC7, ETV1, GAD1, RERGL, STAT1, SAMSN1, RASL10A, ARHGAP9, RAN, LRP6, SLIT3, POU2AF1, LSAMP, WNT11, ANGPT1, MAPK8IP1, PRR11, SAMD7, GDF10, PTEN,
MAPK12, SARDH, PTK2, IDE, NUMB, TNS2, SEMA3E, FKBP3, NGFR, HIC1, AQP6, DYRK1A, CEP250, DOCK1, ABLIM2, DOK1, FZD7, INPP5E, RGS5, CTNNB1, APIP, UBE2E1, GDF5, YES1, DIAPH2,
NCSTN, CDKN1A, ARL5B, MTPN, NOTCH2, GAP43, NOG, KLRK1, RAB4B, TRIB2, SAMD4A, CDX1, CREB1, TLR4, PTN, PICALM, IGHV4-38-2, DMC1, NOTCH1, ELAC2, GDNF, PXN, WNT9A, EFNB2, OPRM1,
GDF9, ARL17B, GYS1, EPO, STAT6, ZNF529, ARL5A, IRS2, ACTN2, CTSB, EGR1, PPFIA3, NR2F2, TBKBP1, RIT2, HRC, SHC1, FAM174C, BACE1, PDGFRA, WNT2, SPRED1, PICK1, CLIP4, TMED10,
MUSK, SYNGAP1, ANKS6, DUSP29, KMT2E, DDR1, AURKB, RGS1, ZNF468, KYNU, PPM1D, TP53RK, SPHK1, NUSAP1, CALM3, CSNK1G3, INPP5B, MSTN, KCNJ1, PARD6A, ELK1, SMAD5, MYH10, CDKN2A, AZI2,
PPP5D1P, CDK13, OCRL, FYN, ZNF552, MYCN, HOXB4, HECTD1, PRKAA2, GRM5, FOXP2, SMARCE1, SEMA6D, TNFRSF19, KIF11, PHF3, ARHGEF28, VAPA, EPHA7, KLK5, PTPRS, MAPK9, DLL1, RHOQ, PPM1K,
MMP7, LCK, CPLANE2, SAMD9, RTN1, CDH2, RBPJ, ANKRD65, ATP7B, ACP1, MPP2, NR5A1, PTK2B, PLXNA2, ANK2, CRTAP, NIPAL2, FLT1, EPHA3, RAB42, VAV2, FOXC2, SYNPO2, ATAD2B, MYOT,
MAP3K6, BIRC5, IHH, DOK7, GRIK1, HEY2, SPRY1, TNKS, TRRAP, RNASEL, LNX2, UBE2D2, RTBDN, FURIN, FOXA1, FOXG1, PIGA, CALB2, PPM1G, PPP3CA, ABI1, RGS7, FOXL1, ISL2, LRIT3,
NECAP1, LRP5, CSNK1G2, STK26, ZNF316, BRD2, CHL1, ANKLE1, GLI2, DLL4, KIFC2, PPP1CC, APH1A, ZNF140, UBE2E2, DSTN, SDC1, FOXA2, YAP1, NRG1, DUSP12, EFNA3, LRGUK, BMP2, CSNK1D,
RBP4, TFEC, RAB2A, RAC1, POU5F1, MAP2K5, STAT2, LRFN1, CUL2, KNL1, NR2F1, RHOA, RHEB, MRAS, FKBP10, GIGYF2, DIRAS1, DPYSL2, CDC20, STAT4, ROBO4, KLF6, ID1, TLR1, DYRK2,
SHROOM2, USP32, HSP90AA1, MYOZ1, SLIT1, RERE, ATF6, SPEN, APLP1, ALX4, INHBA, INF2, SLC6A5, ASCL1, MCM5, UBE2I, ZNF622, RAB12, ITGA5, PPP2R5E, MYL12A, UBE2K, ZC3H4, RBBP4, MELK,
RHOT2, CD8A, ZNF225, HNRNPA2B1, SHC4, UBASH3B, TIAM1, AGRN, IRS4, SUPT20H, SLC5A1, ATXN2L, TNS1, F11, BSN, ANKRD42, SYT4, HOPX, ALG1, GNA12, WNK1, RAB14, NR4A1, PTPN14, TIAM2,
EGR2, RAB39B, FOXO3, SPSB2, KLK4, PPP1R9B, BAZ1B, SEMA3A, WEE1, BRCA2, PIK3R2, VCL, ATR, VPS41, SNAI1, NTNG2, VIM, QPCT, LRP1, MIB2, IL13, ARF4, YWHAH, RALA, DLG2,
SFRP5, PIM1, ARL14, TBX5, PPP2R5D, CDK1, NBEA, CBL, H4C6, CTBP2, AXIN1, MAPK3, KRAS, RAB5A, PTPN9, EDAR, RBFOX3, ZNF423, MAPK13, EPHB1, TRIP6, DBNL, RYK, PTK7, ZNF599,
NCF2, EPHA6, COL4A2, PAK2, CREBBP, ZEB1, DIP2A, HNF1B, KIAA1614, GNMT, PKM, SOX2, CYTIP, GPC6, DNMT1, RPS3, NHERF2, PDZD11, SDC2, ILK, FKBP11, FRMPD2, RRAS2, PPP6C, SCAPER,
LRRC4, WDTC1, CASP1, NRARP, APOA4, SNAP91, MRAP, CLTC, SRC, RHOH, GAPDH, S100A8, ADAM17, ZEB2, AZGP1, LRP8, CASP8, GATA6, GRAP2, KDM4A, PPM1A, ARL6, RHOB, SPDEF, RAD51D,
CSNK2B, TYRO3, MSI1, LDB2, TGFB3, EPHA10, CTNNA2, NRAS, PLCD4, CHEK1, NOTCH4, EPS15, RPL10, PRKAA1, KLK13, RGS17, PPP2CA, BMP2K, COL25A1, ZFAND2B, TRAF7, ALAS1, KLF4, DKKL1, VIL1,
ATN1, UBE2L6, BAZ1A, RGS18, BLK, ROBO3, SYP, CLSTN2, VAPB, GRIA1, MTA3, ZNF70, STAT5A, STK38L, REPIN1, ARL8B, RHOV, NCK2, NANOG, ACTG1, WNT8B, PPM1E, WNT8A, BLNK, CHEK2,
PPM1F, NKX2-1, DUOXA1, INPP5D, RHOU, BDNF, TLR9, HUNK, PECAM1, RGS16, SMAD7, AXIN2, CKAP2, FOXA3, GNA13, BMP7, TAOK1, KLK14, CHGA, GSTP1, FLT4, CENPE, NRXN3, PTPRA, CALB1,
ARL4A, OCA2, PTPRR, APBB1, EPS15L1, PDZRN4, SYNJ2, GIGYF1, INPP5K, ANKRD60, CD2AP, ANKRD44, NR4A2, FAT3, AAK1, ZNF292, RHOBTB2, TAOK2, PVALB, IGF2, PLD1, CADM1, MAPK8, H4C8, HRAS,
CLTA, KIF4A, YWHAB, WNT1, MAPK15, FBLIM1, YBX3, TPTE2, PLCZ1, FKBP6, NLGN3, SAMD5, ID2, EPHA5, SNAI2, PTPN23, IGDCC3, CRB1, CDC42, CAPZB, APOA1, HMGB2, PPP4C, KMT2A, PTPN7,
TTC13, MSH2, PDGFRB, UBE2U, IL2, ABI3, PPEF2, MSR1, H4C11, OMG, KIF1C, PDP2, BMP15, ZIC2, E2F1, KLK3, SOAT1, CDK5, BCAN, NFKBIA, JAG1, PDP1, REC8, PTPRN, ARPC1A,
OLFM4, RAD21, GRIK2, PDCD6IP, TEK, DOK6, APLP2, FGF8, ALB, DKK2, ELF2, SHANK1, NHERF1, ARL9, TAMALIN, AJUBA, PIM3, TGFB1, UBE2L3, TACC3, FGF10, TNS4, AP2A1, APOE, ABL2,
CALM1, OPHN1, PPM1L, GP5, TWNK, TLR5, BLZF1, TLR3, LCP2, KIT, PTPRM, HNF4A, SETD5, AGER, PLCG1, FRS2, HTR2A, ARHGEF26, BMPER, INHBE, DKK4, MAP3K7, ATP7A, RGS21, SIX3,
ZNF362, DOK3, ARHGAP17, APAF1, EIF4G1, PRNP, KSR1, PLCH1, ANKDD1B, CRKL, FIGN, PEBP1, PKHD1L1, PTPN20, EZH2, CACNB4, ITSN2, TSSK6, SMARCD1, YWHAG, NCAPD3, LDB3, PRKACB, PTPN3, PLXNC1,
PSENEN, CXCL8, ARL4C, WNT10A, RGS12, ARF3, IL16, STK11, EGFLAM, ATP13A3, NAV1, KIF5B, RAB9A, SNX24, KIF6, SUZ12, HACE1, TERT, PCDH19, PLXNB2, WNT4, FOXM1, PSEN1, CDH9, YWHAE,
AMH, NEO1, APH1B, H4C1, TWIST1, RHOT1, FRAT1, H3-7, COPS6, TMEM47, GDF7, HPN, PAX7, ITPKB, RAD51C, SFRP2, PLXNA4, IRS1, RAB39A, PARD6B, UBE2R2, TRIB1, INSRR, H4C14, RALGAPA1,
UBE2W, RABL2B, GRIN2B, TPST1, RAP2B, AQP4, ADAR, CNKSR2, ARHGAP1, DVL3, UCK2, AFDN, CDK2, FZD2, IPMK, RHOD, MYD88, CKS1B, EYS, TCF7L1, FOXP1, CLTCL1, MITF, SEMA3C, RGS19
